# hypospadias

Organism: Saccharomyces cerevisiae S288C
Source: Alliance of Genome Resources disease annotations
Evidence codes: IEA electronic annotation

A physical disorder characterized by an abnormally placed urethral opening on the underside of the penis or on the perineum.

Associated genes (1):
- GTT2 (glutathione transferase GTT2): implicated via orthology, IEA based on GSTT1 (Hsa)

Identifier: DOID:10892
Synonyms: familial hypospadias; hypospadia
Parent terms: is a physical disorder; is a penile disease; is a Urogenital Abnormalities
